Organism: Danio rerio
Source: FishEnrichr library Phenotype GeneRIF
Set type: genes linked to the term through PubMed papers that mention both

Genes (9):
capzb, cdh2, cdon, col18a1a, cyp26b1, hdac1, pdgfra, pdgfrb, plod3

Set: trunk neural crest cell
